Disease: intestinal hypomagnesemia 1
Species: Mus musculus
Database: Alliance of Genome Resources disease annotations
Description: A hypomagnesemia characterized by very low serum magnesium levels due to defects in intestinal absorption and kidney excretion and secondary hypocalcemia that has material basis in homozygous or compound heterozygous mutations in the TRPM6 gene on chromosome 9q21.
Identifier: DOID:0060883
Synonyms: HOMG1; HSH; hypomagnesemia caused by selective magnesium malabsorption; hypomagnesemia intestinal type 1; hypomagnesemia with secondary hypocalcemia; hypomagnesemic tetany
Parent terms: is a primary hypomagnesemia; is a Hypocalcemia
Evidence codes: IEA electronic annotation

Associated genes (1):
- Trpm6 (transient receptor potential cation channel, subfamily M, member 6): implicated via orthology, IEA based on TRPM6 (Hsa)
